Organism: Bos taurus
Source: Gene Ontology annotations
Aspect: biological process
Evidence codes: IBA biological aspect of ancestor; IEA electronic annotation

Genes annotated directly (1):
- SCARB1 (scavenger receptor class B member 1): involved in, IBA; IEA

GO term: recognition of apoptotic cell
The process in which a cell interprets signals (in the form of specific proteins and lipids) on the surface of a dying cell which it will engulf and remove by phagocytosis.
Identifier: GO:0043654
Synonyms: detection of apoptotic cell; detection of apoptotic cell corpse; detection of cell corpse; recognition of apoptotic cell corpse; recognition of cell corpse
Parent terms: is a phagocytosis, recognition; part of apoptotic cell clearance
